Organism: Rattus norvegicus
Source: Gene Ontology annotations
Aspect: biological process
Evidence codes: IDA direct assay; IEA electronic annotation; IEP expression pattern; IMP mutant phenotype; ISO sequence orthology; ISS sequence or structural similarity; TAS traceable author statement

Genes annotated directly (45):
- Casp3 (caspase 3): involved in, IMP PMID:18239768
- Esr2 (estrogen receptor 2): involved in, IMP PMID:16904920
- Vip (vasoactive intestinal peptide): involved in, IDA PMID:19465061
- Il1b (interleukin 1 beta): involved in, IEP PMID:17650650
- Pmch (pro-melanin-concentrating hormone): involved in, TAS PMID:11814630
- Ucn (urocortin): involved in, IDA PMID:12376180
- Src (SRC proto-oncogene, non-receptor tyrosine kinase): involved in, IEP PMID:10884433
- Chrna7 (cholinergic receptor nicotinic alpha 7 subunit): involved in, IMP PMID:17055644; ISO
- Calb1 (calbindin 1): involved in, IEP PMID:15318329
- App (amyloid beta precursor protein): involved in, IEP PMID:35317728; IEA; ISO
- Bglap (bone gamma-carboxyglutamate protein): involved in, ISS; ISO
- Grpr (gastrin releasing peptide receptor): involved in, IMP PMID:17097693
- Drd2 (dopamine receptor D2): involved in, IEA
- Mef2c (myocyte enhancer factor 2C): involved in, ISS; ISO
- Ghsr (growth hormone secretagogue receptor): involved in, IDA PMID:19652956
- Cnr1 (cannabinoid receptor 1): involved in, IMP PMID:19880592
- Aplp2 (amyloid beta precursor like protein 2): involved in, IEA
- Psen1 (presenilin 1): acts upstream of or within, ISO | involved in, IEA; ISO
- Abl1 (ABL proto-oncogene 1, non-receptor tyrosine kinase): involved in, IMP PMID:18559370
- S100b (S100 calcium binding protein B): involved in, ISS; IEA; ISO
- Gpi (glucose-6-phosphate isomerase): involved in, IEP PMID:11902125
- Slc2a4 (solute carrier family 2 member 4): acts upstream of or within, IDA PMID:27881773
- Prkcg (protein kinase C, gamma): involved in, IEP PMID:12000125
- Ttbk1 (tau tubulin kinase 1): acts upstream of, ISO
- Hdac6 (histone deacetylase 6): involved in, IMP PMID:31432127
- Grin1 (glutamate ionotropic receptor NMDA type subunit 1): acts upstream of or within, ISO | involved in, TAS PMID:12535174
- Ptprz1 (protein tyrosine phosphatase, receptor type Z1): involved in, ISS; ISO
- Mir320a (microRNA 320a): involved in, IMP PMID:35317728
- Igf1 (insulin-like growth factor 1): involved in, IEP PMID:35317728
- Grin2b (glutamate ionotropic receptor NMDA type subunit 2B): involved in, TAS PMID:12522160; IMP (occurs in hippocampal formation) PMID:24607229
- Il18 (interleukin 18): involved in, TAS PMID:12468024
- Egr2 (early growth response 2): involved in, IEP PMID:8619872
- Ntrk1 (neurotrophic receptor tyrosine kinase 1): involved in, IMP PMID:18440710
- Egr1 (early growth response 1): involved in, IEP PMID:12486186; IMP PMID:16930406
- Prkca (protein kinase C, alpha): involved in, IMP PMID:18073185
- Amfr (autocrine motility factor receptor): involved in, IEP PMID:11902125
- Ncam1 (neural cell adhesion molecule 1): involved in, IMP PMID:18194217; IDA PMID:18702715
- Sts (steroid sulfatase): involved in, IMP PMID:10821934
- Nr4a2 (nuclear receptor subfamily 4, group A, member 2): involved in, IMP PMID:17142303
- Crh (corticotropin releasing hormone): involved in, IMP PMID:14642454
- Glp1r (glucagon-like peptide 1 receptor): involved in, IMP PMID:12925848; ISO
- Tacr1 (tachykinin receptor 1): involved in, IMP PMID:21611833
- Grm7 (glutamate metabotropic receptor 7): involved in, TAS PMID:12021391
- Prnp (prion protein): involved in, IMP PMID:17156386; IEA; ISO
- Ntrk2 (neurotrophic receptor tyrosine kinase 2): involved in, IEA

Genes annotated directly: involved in, IEA; ISO (5):
- Mme (membrane metallo-endopeptidase)
- Ccl11 (C-C motif chemokine ligand 11)
- Ephb2 (Eph receptor B2)
- Ager (advanced glycosylation end product-specific receptor)
- Gprasp3 (G protein-coupled receptor associated sorting protein family member 3)

Genes annotated directly: involved in, ISO (11):
B2m, Cln3, Dkk1, Ep300, Gatm, Grm5, Mapt, Nedd9, Picalm, Pirb, Pten

Genes annotated directly: acts upstream of or within, ISO (33):
- Abi2 (abl-interactor 2)
- Aff2 (ALF transcription elongation factor 2)
- Arl6ip5 (ARF like GTPase 6 interacting protein 5)
- Bcas2 (BCAS2, pre-mRNA processing factor)
- Bdnf (brain-derived neurotrophic factor)
- Comt (catechol-O-methyltransferase)
- Dbi (diazepam binding inhibitor, acyl-CoA binding protein)
- Dnaaf4 (dynein axonemal assembly factor 4)
- Dnah11 (dynein, axonemal, heavy chain 11)
- Fgf13 (fibroblast growth factor 13)
- Fzd9 (frizzled class receptor 9)
- Gm2a (ganglioside GM2 activator)
- Grin2a (glutamate ionotropic receptor NMDA type subunit 2A)
- Htt (huntingtin)
- Kcnab1 (potassium voltage-gated channel subfamily A regulatory beta subunit 1)
- Lhx8 (LIM homeobox 8)
- Man2b1 (mannosidase, alpha, class 2B, member 1)
- Ncstn (nicastrin)
- Pafah1b1 (platelet-activating factor acetylhydrolase 1b, regulatory subunit 1)
- Pomk (protein-O-mannose kinase)
- Prkar1b (protein kinase cAMP-dependent type I regulatory subunit beta)
- Prrt1 (proline-rich transmembrane protein 1)
- Psen2 (presenilin 2)
- Shank3 (SH3 and multiple ankyrin repeat domains 3)
- Shc3 (SHC adaptor protein 3)
- Slc11a2 (solute carrier family 11 member 2)
- Slc1a1 (solute carrier family 1 member 1)
- Slc8a2 (solute carrier family 8 member A2)
- Slc8a3 (solute carrier family 8 member A3)
- Thra (thyroid hormone receptor alpha)
- Tmod2 (tropomodulin 2)
- Ulk4 (unc-51 like kinase 4)
- Zfp385a (zinc finger protein 385A)

Further genes annotated to more specific terms (294):
Prkn, Chst10, Slitrk4, Slc6a1, Hrh2, Camk4, Rplp1, Atp8a1, Ehmt2, Itga3, Deaf1, Hrh3, Pja2, Drd1, Oprk1, Kiaa0319, Uba6, Hmgcr, Mdk, Adgrf1, Igf2, Ttc36, Oprl1, Nfatc4, Ndrg4,
Ube3a, Cacna1d, Cebpb, Abcc1, Abca7, Plk2, Synj1, Ckap5, Dgki, LOC100360522, Adnp, Fen1, Itpr3, Atp1a3, Aaas, Lcn2, Htr2c, Sigmar1, Tafa2, Tbr1, Tmem43, Ptchd1, Foxp2, Kcnq2, Amph,
Cacna1e, Gip, Gabra5, Actr2, Ddhd2, Pak6, Hrh1, Drd5, Glud1, Pde1b, Kras, Ctnnd2, Ccnd2, Pde4d, Nrg1, Nog, Homer1, Cux2, Aph1b, Clptm1, Nr3c1, Ap1s2, Dcaf11, Nqo2, Crhbp,
Ldlr, Atxn1l, Adra1b, Abcc8, Grm4, Cpeb3, Atad1, Specc1, Dipk1c, Itgb1, Fosl2, Hmgb1, Shisa7, Prkar2b, Scn2a, Agt, Casp1, Plcb1, Syt11, Ppp1r1b, Npas4, Snap25, Nf1, Mtor, Cacna1c,
Cntnap2, Drd4, Cic, Ppp1r9b, Creb1, Kmt2a, Ctns, Ngf, Camk2n1, Kcnk4, Slc24a2, Prkcz, Twf1, Adcy3, Srf, Sorcs3, Brinp1, Pak1, Tac1, Tuba1a, Nrxn2, Gabrb3, Spg11, Cck, Shank2,
Tnr, Cdk5, Clstn2, Vps13b, Chat, En1, Nts, Lmx1a, Epm2a, Large1, Arf4, Dorip1, Bche, Dtnbp1, Adrb2, Acss2, Foxo6, Slc17a7, Crhr1, Elavl4, Ythdf1, Dbh, Aldh1a7, Trpm4, Pla2g6,
Nrgn, Kit, Kat2b, Rcan1, Clstn3, Htr7, Tacr3, Nps, Mecp2, Itga5, Slc7a11, Rcan2, Th, Ptgs1, Chd8, Eif4a3, Hif1a, Ric8a, Tanc1, Jun, Serpinf1, Pdcd10, Pde5a, Gucy2d, Btg2,
Rogdi, Taco1, Cartpt, Rgs14, Kctd16, C1ql1, B4galt2, Neurod2, Pias1, Rps6kb1, Nlgn3, Tsc1, Tlr2, Kcnk10, Adcy8, Oxtr, Nrxn3, Brsk1, Shank1, Stra6, Eif2ak4, Htr2a, Jph4, Mapk8ip2, Chrnb2,
Braf, Crtc1, Fosl1, Rin1, Srcin1, Reln, Neurog1, Cntnap3, Il1rn, Asic1, Zzef1, Gria1, Vdac1, Sct, Lgmn, Adgrb3, Eif4ebp2, Nrxn1, Apoe, Gmfb, Trem2, Idua, Btbd9, Slc12a5, Crebbp,
Ntan1, Adcy1, Ift20, Gria2, Syt4, Ppt1, Abcg2, Kalrn, Paip2, Cx3cr1, Itga8, Ntf4, Apbb1, Drd3, Pcdh8, Git1, Kat2a, Cyp7b1, Atp1a2, Tacr2, Gpr88, Trpm7, Sgk1, Adrb1, Pde8b,
Klk8, Cln8, Lrrn4, Arc, Atxn1, Pgrmc1, Nfix, Pax6, Ahr, Pak5, Foxb1, Pianp, Map1a, Syngap1, Musk, Oxt, Fos, Cntn2, Nptn, Synpo, Kcnk2, Htr6, Gsk3b, Lmx1b, Neto1,
Rag1, Vdac3, Ntsr1, Rapgef3, Bloc1s6, Adam2, Ptgs2, Pln, Dcdc2a, Chrd, Ccdc134, Csmd1, Tifab, Abl2, Meis2, Slc6a4, Ptn, Jph3, Tpbg

GO term: learning or memory
The acquisition and processing of information and/or the storage and retrieval of this information over time.
Identifier: GO:0007611
Parent terms: is a behavior; is a cognition
Child terms with annotated genes: learning (221); memory (198); learned vocalization behavior or vocal learning (13)
